Organism: Rattus norvegicus
Source: Gene Ontology annotations
Aspect: molecular function
Evidence codes: EXP inferred from experiment; IBA biological aspect of ancestor; IDA direct assay; IEA electronic annotation; ISO sequence orthology

Genes annotated directly (4):
- Ndst2 (N-deacetylase and N-sulfotransferase 2): enables, IEA; IBA; ISO
- Ndst4 (N-deacetylase and N-sulfotransferase 4): enables, IEA; IBA; ISO
- Ndst1 (N-deacetylase and N-sulfotransferase 1): enables, IDA PMID:1379236; EXP PMID:3422231; IDA PMID:8483907; EXP PMID:9890952; 4 more
- Ndst3 (N-deacetylase and N-sulfotransferase 3): enables, IEA; IBA; ISO

GO term: heparan sulfate N-sulfotransferase activity
Catalysis of the reaction: 3'-phosphoadenylyl sulfate + alpha-D-glucosaminyl-[heparan sulfate](n) = adenosine 3',5'-bisphosphate + 2 H+ + N-sulfo-alpha-D-glucosaminyl-[heparan sulfate](n).
Identifier: GO:0015016
Synonyms: [heparan sulfate]-glucosamine N-sulfotransferase activity; [heparan sulphate]-glucosamine N-sulphotransferase activity; desulfoheparin sulfotransferase activity; heparin-glucosamine N-sulfotransferase activity; heparitin N-sulfotransferase activity; heparitin N-sulphotransferase activity
Parent terms: is a heparan sulfate sulfotransferase activity
